PPP1R42
Homo sapiens, miEAA, NPInter mature

microRNAs (27):
hsa-miR-132-3p, hsa-miR-199a-5p, hsa-miR-199b-5p, hsa-miR-212-5p, hsa-miR-362-5p, hsa-miR-3681-3p, hsa-miR-369-3p, hsa-miR-379-3p, hsa-miR-409-5p, hsa-miR-425-5p, hsa-miR-429, hsa-miR-450a-1-3p, hsa-miR-452-3p, hsa-miR-4676-3p, hsa-miR-485-3p, hsa-miR-493-5p, hsa-miR-500b-5p, hsa-miR-506-3p, hsa-miR-519d-3p, hsa-miR-520a-5p, hsa-miR-520b-3p, hsa-miR-520c-3p, hsa-miR-520d-5p, hsa-miR-526b-3p, hsa-miR-539-3p,
hsa-miR-542-3p, hsa-miR-892c-3p
